Signature: Leukemia_Flotho07_15genes
Species: Homo sapiens
Database: GeneSigDB
Description: Table 1. Probe sets identifying independent predictors of relapse in childhood ALL * Association with cumulative incidence of relapse by Fine and Gray method. The expression of each gene was treated as a continuous variable and adjusted for age  leukocyte count at diagnosis  and genetic subtype
Tissue: Leukemia
Study organism: Human
Platform: affy_U133A
Source paper: PMID 17456722, Table11

Genes (14):
CKS1B, NCAPH, RNASEH2A, MAD2L1, TOP2A, ERCC6L, NUSAP1, KLF7, POLA2, CDK1, BUB3, CCNB2, EXO1, H2AZ1
